Organism: Homo sapiens
Source: Probes & Drugs

Targets (5):
- EIF2AK2 (eukaryotic translation initiation factor 2 alpha kinase 2): biochemical pActivity 6.54
- EIF2AK3 (eukaryotic translation initiation factor 2 alpha kinase 3): biochemical pActivity 9.7
- EIF2AK1 (eukaryotic translation initiation factor 2 alpha kinase 1): inhibitor; biochemical pActivity 6.17
- AURKB (aurora kinase B): inhibitor; biochemical pActivity 6.01
- ABL1 (ABL proto-oncogene 1, non-receptor tyrosine kinase): inhibitor; biochemical pActivity 5.76

Compound: GSK2606590A
